# treprostinil

Organism: Homo sapiens
Source: DrugCentral

Targets (6):
- PTGER1 (prostaglandin E receptor 1): agonist; pKi 6.7; gpcr
- PTGER3 (prostaglandin E receptor 3): agonist; pKi 5.6; gpcr
- PTGIR (prostaglandin I2 receptor): agonist; mechanism of action; pEC50 8.72; gpcr
- PTGDR (prostaglandin D2 receptor): agonist; pKi 8.4; gpcr
- PTGER2 (prostaglandin E receptor 2): agonist; pKi 8.4; gpcr
- PTGER4 (prostaglandin E receptor 4): agonist; pEC50 6.7; gpcr
